Relations of Homo sapiens KRTAP10-4 in curated interaction databases, through Pathway Commons

KRTAP10-4 interacts with CATSPER1 (IntAct/BioGRID) [PMID 32296183]; E4F1 (IntAct/BioGRID) [PMID 25416956]; HOXA1 (IntAct/BioGRID) [PMID 32296183]; IGSF8 (IntAct/BioGRID) [PMID 25416956]; JOSD1 (IntAct/BioGRID) [PMID 25416956]; RSPO2 (IntAct/BioGRID) [PMID 25416956]; WT1 (IntAct/BioGRID) [PMID 27229929]; ZNF32 (IntAct/BioGRID) [PMID 25416956]; ZNF625 (IntAct/BioGRID) [PMID 25416956]; ZSCAN26 (IntAct/BioGRID) [PMID 25416956].